# D-lactate dehydrogenase (cytochrome) activity

Organism: Macaca mulatta
Source: Gene Ontology annotations
Aspect: molecular function
Evidence codes: IBA biological aspect of ancestor

Catalysis of the reaction: (R)-lactate + 2 [Fe(III)cytochrome c] = 2 [Fe(II)cytochrome c] + 2 H+ + pyruvate.

Genes annotated directly (1):
- LDHD (lactate dehydrogenase D): enables, IBA

Identifier: GO:0004458
Synonyms: (R)-lactate:ferricytochrome-c 2-oxidoreductase activity
Parent terms: is a oxidoreductase activity, acting on the CH-OH group of donors, cytochrome as acceptor; is a D-lactate dehydrogenase activity
